Organism: Mus musculus
Source: CellMarker 2.0
Tissue: Spleen
Condition: normal

Marker genes (1):
- Siglec1 (sialic acid binding Ig-like lectin 1, sialoadhesin): experiment (PMID 35189575)

Cell type: MZ metallophilic macrophage, Spleen
Papers: The impact of hypoxia on B cells in COVID-19. EBioMedicine 2022 (PMID 35189575)
